PD 98059
Homo sapiens, DSigDB

Evidence: Therapeutic Target Database

Inhibitor (19):
- AKT1 (AKT serine/threonine kinase 1)
- AKT2 (AKT serine/threonine kinase 2)
- AKT3 (AKT serine/threonine kinase 3)
- CHEK1 (checkpoint kinase 1)
- GSK3B (glycogen synthase kinase 3 beta)
- LCK (LCK proto-oncogene, Src family tyrosine kinase)
- MAP2K1 (mitogen-activated protein kinase kinase 1)
- MAP3K1 (mitogen-activated protein kinase kinase kinase 1)
- MAP3K2 (mitogen-activated protein kinase kinase kinase 2)
- MAPK1 (mitogen-activated protein kinase 1)
- MAPK11 (mitogen-activated protein kinase 11)
- MAPK12 (mitogen-activated protein kinase 12)
- MAPK14 (mitogen-activated protein kinase 14)
- MAPK8 (mitogen-activated protein kinase 8)
- PRKCA (protein kinase C alpha)
- RAF1 (Raf-1 proto-oncogene, serine/threonine kinase)
- ROCK1 (Rho associated coiled-coil containing protein kinase 1)
- RPS6KB1 (ribosomal protein S6 kinase B1)
- SGK1 (serum/glucocorticoid regulated kinase 1)
